Organism: Drosophila melanogaster
Source: FlyBase phenotype annotations (phenotypic class, or the anatomical structure affected)

Genes whose perturbation gives this phenotype (8):
- Rel (Relish): Rel<E20> (third instar larval stage) PMID:30344041
- tey (teyrha-meyrha): tey<5053A> PMID:20504957
- Tak1 (TGF-beta activated kinase 1): Tak1<179> (third instar larval stage) PMID:30344041; Tak1<2> (third instar larval stage) PMID:30344041
- mod(mdg4) (modifier of mdg4): mod(mdg4)<bpd1> (larval stage) PMID:10363916
- Tl (Toll): Tl<Mhc.PR> PMID:20504957
- IKKbeta (I-kappaB kinase beta): IKKβ<CR> (third instar larval stage) PMID:30344041
- GluRIIA (Glutamate receptor IIA): GluRIIA<SP16> (third instar larval stage) PMID:30344041
- Arl6IP1 (ADP-ribosylation factor-like 6 interacting protein 1): Arl6IP1<KO2> (third instar larval stage) PMID:35346366; Arl6IP1<KO1> (third instar larval stage) PMID:35346366

Further genes annotated to more specific terms (8):
- side (sidestep)
- klu (klumpfuss)
- DAAM (Dishevelled Associated Activator of Morphogenesis)
- sim (single-minded)
- caps (capricious)
- oc (ocelliless)
- sli (slit)
- Sema2a (Semaphorin 2a)

Phenotype: abdominal segment motor neuron
Motor neuron that is synapsed to a muscle of the larval abdominal body wall.
Identifier: FBbt:00002198
Parent terms: is a embryonic/larval motor neuron
Child terms with annotated genes: larval A1-7-innervating VO2 motor neuron (2); larval A1-7-innervating RP2 motor neuron (1); larval A1-7-innervating VL3/4 motor neuron (3); larval A1-7-innervating VO1 motor neuron (1); larval A1-7-innervating RP5 motor neuron (1); larval A1-7-innervating dorsal VUM motor neuron (3); larval A1-7-innervating ventral VUM motor neuron (3); larval A1-7-innervating lateral VUM motor neuron (3); larval A1-7-innervating LL1 motor neuron (1)
